Phenotype: cornea
Species: Drosophila melanogaster
Database: FlyBase phenotype annotations (phenotypic class, or the anatomical structure affected)
Description: Chitinous extracellular laminar secretion that covers each ommatidia of the adult eye. It is optically clear and biconvex, being around 5um thick at its center, and it covers the pseudocone layer. It is secreted by the underlying four cone cells and two primary pigment cells. The cornea between the facets is secreted by the secondary and tertiary pigment cells and although continuous with the lens, it is not stacked in deep layers.
Identifier: FBbt:00004191
Synonyms: corneal lens
Parent terms: is a cuticular specialization; part of lens

Genes whose perturbation gives this phenotype (3):
- Osi4 (Osiris 4): Osi4<1> (adult stage) PMID:38652268
- pwn (pawn): pwn<1>; pwn<1> PMID:8224812
- Osi9 (Osiris 9): Osi9<1> (adult stage) PMID:38652268
